microRNA set: regulation of peroxisome proliferator activated receptor signaling pathway (GO:0035358)
Species: Mus musculus
Database: miEAA, GO Annotations indirect mature

microRNAs (13):
- mmu-miR-138-5p
- mmu-miR-146b-5p
- mmu-miR-181b-1-3p
- mmu-miR-195a-5p
- mmu-miR-199a-5p
- mmu-miR-200a-3p
- mmu-miR-204-5p
- mmu-miR-217-5p
- mmu-miR-22-3p
- mmu-miR-29b-3p
- mmu-miR-34a-5p
- mmu-miR-7b-5p
- mmu-miR-9-5p
